negative regulation of apoptotic DNA fragmentation
Rattus norvegicus, Gene Ontology annotations

Any process that stops, prevents or reduces the frequency, rate or extent of apoptotic DNA fragmentation.

Identifier: GO:1902511
Synonyms: down regulation of apoptotic DNA fragmentation; down regulation of DNA catabolic process during apoptosis; down regulation of DNA catabolism during apoptosis; down regulation of DNA fragmentation involved in apoptotic nuclear change; down regulation of endonucleolytic DNA catabolic process involved in apoptosis; down-regulation of apoptotic DNA fragmentation
Parent terms: is a regulation of apoptotic DNA fragmentation; is a negative regulation of DNA catabolic process
Regulates: negatively regulates apoptotic DNA fragmentation
Aspect: biological process
Evidence codes: IDA direct assay; IEA electronic annotation; IMP mutant phenotype; ISO sequence orthology

Genes annotated directly (4):
- Dffa (DNA fragmentation factor subunit alpha): acts upstream of or within, ISO | involved in, IEA; ISO
- Dffb (DNA fragmentation factor subunit beta): involved in, ISO
- Nmnat1 (nicotinamide nucleotide adenylyltransferase 1): involved in, IMP PMID:27184051
- Pam16 (presequence translocase associated motor 16): involved in, IDA PMID:24069394
